Disease: human immunodeficiency virus infectious disease
Species: Caenorhabditis elegans
Database: Alliance of Genome Resources disease annotations
Description: A viral infectious disease that results in destruction of immune system, leading to life-threatening opportunistic infections and cancers, has material basis in Human immunodeficiency virus 1 (Lentivirus humimdef1) or Human immunodeficiency virus 2 (Lentivirus humimdef2), which are transmitted by sexual contact, transmitted by transfer of blood, semen, vaginal fluid, pre-ejaculate, or breast milk, transmitted by congenital method, and transmitted by contaminated needles. The virus infects helper T cells (CD4+ T cells) which are directly or indirectly destroyed, macrophages, and dendritic cells. The infection has symptom diarrhea, has symptom fatigue, has symptom fever, has symptom vaginal yeast infection, has symptom headache, has symptom mouth sores, has symptom muscle aches, has symptom sore throat, and has symptom swollen lymph glands.
Identifier: DOID:526
Synonyms: HIV Infection; HIV Infections; HTLV-III Infection; HTLV III Infections; HTLV-III-LAV Infection; T lymphotropic virus type III infections, human
Parent terms: is a primary immunodeficiency disease; is a Viral Sexually Transmitted Diseases; is a Lentivirus Infections
Child terms with annotated genes: acquired immunodeficiency syndrome (14)
Evidence codes: IEA electronic annotation

Associated genes (71):
- cyp-33E1 (CYtochrome P450 family): implicated via orthology, IEA based on CYP2B6 (Hsa)
- cyp-33D1 (CYtochrome P450 family): implicated via orthology, IEA based on CYP2B6 (Hsa)
- pgp-9 (P-GlycoProtein related): implicated via orthology, IEA based on ABCB1 (Hsa), Abcb1b (Rno) | marker via orthology, IEA based on ABCB1 (Hsa); IEA based on Abcb1b (Rno)
- cyp-23A1 (CYtochrome P450 family): implicated via orthology, IEA based on CYP2B6 (Hsa)
- cyp-34A1 (CYtochrome P450 family): implicated via orthology, IEA based on CYP2B6 (Hsa)
- src-2 (Tyrosine protein-kinase src-2): implicated via orthology, IEA based on Lck (Rno)
- cyp-33C12 (CYtochrome P450 family): implicated via orthology, IEA based on CYP2B6 (Hsa)
- cyn-1 (Peptidyl-prolyl cis-trans isomerase 1): implicated via orthology, IEA based on PPIA (Hsa)
- cyp-36A1 (putative cytochrome P450 CYP36A1): implicated via orthology, IEA based on CYP2B6 (Hsa)
- T22F3.12 (Peptidyl-prolyl cis-trans isomerase): implicated via orthology, IEA based on PPIA (Hsa)
- pgp-6 (P-GlycoProtein related): marker via orthology, IEA based on Abcb1b (Rno); IEA based on ABCB1 (Hsa) | implicated via orthology, IEA based on ABCB1 (Hsa), Abcb1b (Rno)
- cyp-33C1 (CYtochrome P450 family): implicated via orthology, IEA based on CYP2B6 (Hsa)
- cyp-35A5 (CYtochrome P450 family): implicated via orthology, IEA based on CYP2B6 (Hsa)
- cyp-35B2 (CYtochrome P450 family): implicated via orthology, IEA based on CYP2B6 (Hsa)
- abce-1 (ABC transporter, class E): implicated via orthology, IEA based on ABCE1 (Hsa)
- cyp-34A5 (CYtochrome P450 family): implicated via orthology, IEA based on CYP2B6 (Hsa)
- zmp-5 (Peptidase metallopeptidase domain-containing protein): implicated via orthology, IEA based on MMP1 (Hsa)
- pgp-4 (P-GlycoProtein related): marker via orthology, IEA based on ABCB1 (Hsa); IEA based on Abcb1b (Rno) | implicated via orthology, IEA based on ABCB1 (Hsa), Abcb1b (Rno)
- cyp-34A2 (CYtochrome P450 family): implicated via orthology, IEA based on CYP2B6 (Hsa)
- set-28 (SET domain-containing protein): marker via orthology, IEA based on KMT2E (Hsa)
- cyp-35A3 (CYtochrome P450 family): implicated via orthology, IEA based on CYP2B6 (Hsa)
- cyp-35A1 (CYtochrome P450 family): implicated via orthology, IEA based on CYP2B6 (Hsa)
- cyp-34A7 (CYtochrome P450 family): implicated via orthology, IEA based on CYP2B6 (Hsa)
- pgp-14 (P-glycoprotein 14): marker via orthology, IEA based on ABCB1 (Hsa); IEA based on Abcb1b (Rno) | implicated via orthology, IEA based on ABCB1 (Hsa), Abcb1b (Rno)
- cyn-2 (Peptidyl-prolyl cis-trans isomerase 2): implicated via orthology, IEA based on PPIA (Hsa)
- cyp-33C2 (CYtochrome P450 family): implicated via orthology, IEA based on CYP2B6 (Hsa)
- cyp-35C1 (CYtochrome P450 family): implicated via orthology, IEA based on CYP2B6 (Hsa)
- cyp-35A4 (CYtochrome P450 family): implicated via orthology, IEA based on CYP2B6 (Hsa)
- apl-1 (Amyloid-beta-like protein): marker via orthology, IEA based on APP (Hsa)
- daf-12 (Nuclear hormone receptor HR3;Nuclear hormone receptor family member daf-12): implicated via orthology, IEA based on VDR (Hsa)
- pgp-12 (P-GlycoProtein related): marker via orthology, IEA based on Abcb1b (Rno); IEA based on ABCB1 (Hsa) | implicated via orthology, IEA based on ABCB1 (Hsa), Abcb1b (Rno)
- cyp-33C4 (CYtochrome P450 family): implicated via orthology, IEA based on CYP2B6 (Hsa)
- cyn-7 (Peptidyl-prolyl cis-trans isomerase 7): implicated via orthology, IEA based on PPIA (Hsa)
- pgp-3 (Multidrug resistance protein pgp-3): marker via orthology, IEA based on Abcb1b (Rno); IEA based on ABCB1 (Hsa) | implicated via orthology, IEA based on ABCB1 (Hsa), Abcb1b (Rno)
- cyp-33A1 (CYtochrome P450 family): implicated via orthology, IEA based on CYP2B6 (Hsa)
- atm-1 (Serine/threonine-protein kinase ATM): marker via orthology, IEA based on ATM (Hsa)
- fzo-1 (Transmembrane GTPase fzo-1): marker via orthology, IEA based on MFN1 (Hsa)
- cdk-5 (Cyclin-dependent-like kinase 5): implicated via orthology, IEA based on Cdk5 (Rno)
- cyp-34A6 (CYtochrome P450 family): implicated via orthology, IEA based on CYP2B6 (Hsa)
- cyp-34A10 (CYtochrome P450 family): implicated via orthology, IEA based on CYP2B6 (Hsa)
- pgp-5 (P-GlycoProtein related): marker via orthology, IEA based on ABCB1 (Hsa); IEA based on Abcb1b (Rno) | implicated via orthology, IEA based on ABCB1 (Hsa), Abcb1b (Rno)
- nhr-48 (Nuclear hormone receptor family member nhr-48;Nuclear receptor domain-containing protein): implicated via orthology, IEA based on VDR (Hsa)
- cyp-33C6 (CYtochrome P450 family): implicated via orthology, IEA based on CYP2B6 (Hsa)
- vab-1 (Ephrin receptor 1): marker via orthology, IEA based on EPHB2 (Hsa)
- cyp-33D3 (CYtochrome P450 family): implicated via orthology, IEA based on CYP2B6 (Hsa)
- cyp-35A2 (CYtochrome P450 family): implicated via orthology, IEA based on CYP2B6 (Hsa)
- pgp-8 (P-GlycoProtein related): implicated via orthology, IEA based on ABCB1 (Hsa), Abcb1b (Rno) | marker via orthology, IEA based on Abcb1b (Rno); IEA based on ABCB1 (Hsa)
- pgp-2 (ABC-type xenobiotic transporter): marker via orthology, IEA based on Abcb1b (Rno); IEA based on ABCB1 (Hsa) | implicated via orthology, IEA based on ABCB1 (Hsa), Abcb1b (Rno)
- cyp-33C9 (CYtochrome P450 family): implicated via orthology, IEA based on CYP2B6 (Hsa)
- npr-24 (G-protein coupled receptors family 1 profile domain-containing protein): marker via orthology, IEA based on Oprm1 (Rno)
- aph-1 (Gamma-secretase subunit aph-1): implicated via orthology, IEA based on APH1B (Hsa)
- cyp-35D1 (putative cytochrome P450 cyp-35D1): implicated via orthology, IEA based on CYP2B6 (Hsa)
- pgp-7 (P-GlycoProtein related): marker via orthology, IEA based on Abcb1b (Rno); IEA based on ABCB1 (Hsa) | implicated via orthology, IEA based on ABCB1 (Hsa), Abcb1b (Rno)
- cyp-35B3 (CYtochrome P450 family): implicated via orthology, IEA based on CYP2B6 (Hsa)
- cyp-33E2 (CYtochrome P450 family): implicated via orthology, IEA based on CYP2B6 (Hsa)
- cyp-35B1 (CYtochrome P450 family): implicated via orthology, IEA based on CYP2B6 (Hsa)
- cyp-33C5 (CYtochrome P450 family): implicated via orthology, IEA based on CYP2B6 (Hsa)
- cyp-33C3 (CYtochrome P450 family): implicated via orthology, IEA based on CYP2B6 (Hsa)
- cyp-33C8 (CYtochrome P450 family): implicated via orthology, IEA based on CYP2B6 (Hsa)
- cyp-34A9 (CYtochrome P450 family): implicated via orthology, IEA based on CYP2B6 (Hsa)
- C03H5.4 (Phospholipase A2): implicated via orthology, IEA based on PLA2G2A (Hsa)
- cyp-33C11 (CYtochrome P450 family): implicated via orthology, IEA based on CYP2B6 (Hsa)
- cyp-33C7 (CYtochrome P450 family): implicated via orthology, IEA based on CYP2B6 (Hsa)
- lev-9 (Protein lev-9): marker via orthology, IEA based on CR2 (Hsa)
- cyp-33B1 (CYtochrome P450 family): implicated via orthology, IEA based on CYP2B6 (Hsa)
- cyn-3 (Peptidyl-prolyl cis-trans isomerase 3): implicated via orthology, IEA based on PPIA (Hsa)
- srp-8 (Serpin domain-containing protein): implicated via orthology, IEA based on SERPINA1 (Hsa)
- clec-224 (C-type lectin domain-containing protein): marker via orthology, IEA based on KLRK1 (Hsa)
- cyp-34A8 (CYtochrome P450 family): implicated via orthology, IEA based on CYP2B6 (Hsa)
- pgp-1 (Multidrug resistance protein pgp-1): marker via orthology, IEA based on Abcb1b (Rno); IEA based on ABCB1 (Hsa) | implicated via orthology, IEA based on ABCB1 (Hsa), Abcb1b (Rno)
- dach-1 (CYtochrome P450 family): implicated via orthology, IEA based on CYP2B6 (Hsa)

Further genes annotated to more specific terms (2):
- xpd-1 (General transcription and DNA repair factor IIH helicase subunit XPD)
- rga-8 (Rho-GAP domain-containing protein)
